Organism: Mus musculus
Source: Alliance of Genome Resources disease annotations
Evidence codes: IEA electronic annotation

Associated genes (1):
- Rarb (retinoic acid receptor, beta): implicated via orthology, IEA based on RARB (Hsa)

Disease: syndromic microphthalmia 12
A syndromic microphthalmia characterized by bilateral microphthalmia, pulmonary hypoplasia, and diaphragmatic hernia that has material basis in compound heterozygous or heterozygous mutation in the RARB gene on chromosome 3p24.2.
Identifier: DOID:0111800
Synonyms: MCOPS12; microphthalmia with or without pulmonary hypoplasia, diaphragmatic hernia, and/or cardiac defects
Parent terms: is a autosomal genetic disease; is a syndromic microphthalmia
